hyperglycemia
Homo sapiens, Rat Genome Database disease ontology annotations

Abnormally high BLOOD GLUCOSE level.

Identifier: DOID:4195
Synonyms: Hyperglycemias; Postprandial Hyperglycemia; Postprandial Hyperglycemias
Parent terms: is a glucose metabolism disease
Child terms with annotated genes: glucose intolerance (66); Childhood-Onset Spasticity with Hyperglycinemia (1)
Evidence codes: EXP inferred from experiment; IAGP association of genotype and phenotype; IDA direct assay; IEP expression pattern; IMP mutant phenotype; ISO sequence orthology

Genes annotated directly (101):
- HNF1A (HNF1 homeobox A): EXP from CTD PMID:29753610; IAGP from ClinVar PMID:15657605
- CBL (Cbl proto-oncogene): ISO PMID:16644676
- MMP9 (matrix metallopeptidase 9): ISO PMID:17272778
- SHC1 (SHC adaptor protein 1): susceptibility, ISO PMID:17360381
- CA5A (carbonic anhydrase 5A): IAGP from ClinVar PMID:25741868
- CD40 (CD40 molecule): EXP from CTD PMID:29035695
- NOS3 (nitric oxide synthase 3): EXP from CTD PMID:11696579
- PCK1 (phosphoenolpyruvate carboxykinase 1): ISO PMID:16271515
- HSPG2 (heparan sulfate proteoglycan 2): IEP PMID:15056491
- ADM (adrenomedullin): EXP from CTD PMID:33491863
- PTGS2 (prostaglandin-endoperoxide synthase 2): EXP from CTD PMID:14514642
- MAP2K1 (mitogen-activated protein kinase kinase 1): IAGP from ClinVar PMID:25741868
- INS (insulin): EXP from CTD PMID:8660453; ISO from CTD PMID:18056790
- CYP11A1 (cytochrome P450 family 11 subfamily A member 1): ISO PMID:18353182
- HSPD1 (heat shock protein family D (Hsp60) member 1): ISO PMID:15961182
- AVP (arginine vasopressin): ISO PMID:16497839
- COG7 (component of oligomeric golgi complex 7): IAGP from ClinVar PMID:21811164
- TSHB (thyroid stimulating hormone subunit beta): IEP PMID:7956715
- F2 (coagulation factor II, thrombin): IEP PMID:18487475
- HCRT (hypocretin neuropeptide precursor): treatment, ISO PMID:12217430
- HCRTR2 (hypocretin receptor 2): treatment, ISO PMID:12217430
- NQO1 (NAD(P)H quinone dehydrogenase 1): EXP from CTD PMID:23458895
- PPARGC1A (PPARG coactivator 1 alpha): ISO PMID:19367030; ISO PMID:22922125 | treatment, ISO PMID:23499865
- HNF4A (hepatocyte nuclear factor 4 alpha): IAGP from ClinVar PMID:10768098; IAGP from ClinVar PMID:15830177
- ITGAV (integrin subunit alpha V): IEP PMID:11848444
- CD163 (CD163 molecule): EXP from CTD PMID:29035695
- INS-IGF2 (INS-IGF2 readthrough): ISO from CTD PMID:26887929
- CACNA1E (calcium voltage-gated channel subunit alpha1 E): ISO PMID:11735114
- LEPR (leptin receptor): EXP from CTD PMID:15093691; ISO PMID:26537785
- HMGA1 (high mobility group AT-hook 1): EXP from CTD PMID:23512162
- PDX1 (pancreatic and duodenal homeobox 1): IMP PMID:17131142; ISO PMID:10512364; ISO PMID:12438314; 2 more
- KLF11 (KLF transcription factor 11): IAGP from ClinVar PMID:25741868
- IL7 (interleukin 7): EXP from CTD PMID:20376352
- PKLR (pyruvate kinase L/R): ISO PMID:8605225
- PLA2G4A (phospholipase A2 group IVA): ISO PMID:7635966
- MGRN1 (mahogunin ring finger 1): ISO PMID:16638826
- CCL11 (C-C motif chemokine ligand 11): IEP PMID:20841614 | treatment, IDA PMID:23893332
- HTR2A (5-hydroxytryptamine receptor 2A): ISO PMID:9128844
- GCG (glucagon): EXP from CTD PMID:18669601
- PRKAR1A (protein kinase cAMP-dependent type I regulatory subunit alpha): EXP from CTD PMID:29367455
- GPX1 (glutathione peroxidase 1): EXP from CTD PMID:15184668 | treatment, IMP PMID:19819955
- ITGAM (integrin subunit alpha M): EXP from CTD PMID:29035695; IEP PMID:23686079
- ASIP (agouti signaling protein): ISO from CTD PMID:25620042
- GATA6 (GATA binding protein 6): IAGP from ClinVar PMID:25741868
- FCGR3B (Fc gamma receptor IIIb): EXP from CTD PMID:29035695
- GCK (glucokinase): EXP from CTD PMID:18056790; IAGP from ClinVar PMID:10426385; IAGP from ClinVar PMID:11942313; 9 more | treatment, ISO PMID:21937665
- CNTF (ciliary neurotrophic factor): ISO PMID:1571789
- EPAS1 (endothelial PAS domain protein 1): ISO PMID:17914354
- PCSK1 (proprotein convertase subtilisin/kexin type 1): ISO PMID:17131142; ISO PMID:7883951
- CYP4F2 (cytochrome P450 family 4 subfamily F member 2): EXP from CTD PMID:27568038
- NEUROG3 (neurogenin 3): ISO PMID:17239820
- LEP (leptin): EXP from CTD PMID:19716478
- INSR (insulin receptor): EXP from CTD PMID:18056790
- PRDX4 (peroxiredoxin 4): EXP from CTD PMID:20446767
- IRS2 (insulin receptor substrate 2): EXP from CTD PMID:20028942
- CNR2 (cannabinoid receptor 2): EXP from CTD PMID:32365865
- MIR155 (microRNA 155): ISO PMID:27711113
- ADIPOQ (adiponectin, C1Q and collagen domain containing): EXP from CTD PMID:29991592
- TF (transferrin): susceptibility, IAGP PMID:16936158
- AKR1B1 (aldo-keto reductase family 1 member B): ISO PMID:17211565
- HP (haptoglobin): IDA PMID:3690840
- LDHA (lactate dehydrogenase A): ISO PMID:12438314
- SIM1 (SIM bHLH transcription factor 1): EXP from CTD PMID:18056790
- NEUROD1 (neuronal differentiation 1): IAGP PMID:18811724
- GLP1R (glucagon like peptide 1 receptor): ISO PMID:15879053
- PON1 (paraoxonase 1): treatment, IDA PMID:23267397
- FBN1 (fibrillin 1): EXP from CTD PMID:20836762
- ADA (adenosine deaminase): ISO PMID:12472193
- HSD11B1 (hydroxysteroid 11-beta dehydrogenase 1): EXP from CTD PMID:14697232
- NUS1 (NUS1 dehydrodolichyl diphosphate synthase subunit): EXP from CTD PMID:33812996
- ICAM1 (intercellular adhesion molecule 1): ISO PMID:20495289
- ZC3H10 (zinc finger CCCH-type containing 10): EXP from CTD PMID:31775033
- CCL2 (C-C motif chemokine ligand 2): EXP from CTD PMID:29035695
- F7 (coagulation factor VII): IEP PMID:3240844
- PRKCB (protein kinase C beta): EXP from CTD PMID:17443133; ISO PMID:15616014
- PTCH1 (patched 1): IEP PMID:16804411
- GRK2 (G protein-coupled receptor kinase 2): ISO PMID:16478977
- ADRB1 (adrenoceptor beta 1): ISO PMID:21831645
- SP1 (Sp1 transcription factor): EXP from CTD PMID:11696579
- COL3A1 (collagen type III alpha 1 chain): EXP from CTD PMID:20836762
- IL1A (interleukin 1 alpha): IEP PMID:18211631
- TERT (telomerase reverse transcriptase): EXP from CTD PMID:39265716
- DRD1 (dopamine receptor D1): ISO PMID:20339101
- CLCNKB (chloride voltage-gated channel Kb): IAGP from ClinVar PMID:17185149
- GIP (gastric inhibitory polypeptide): IEP PMID:19174495
- CASP8 (caspase 8): ISO PMID:19194987
- PRKCZ (protein kinase C zeta): ISO PMID:12960081
- SDC1 (syndecan 1): IEP PMID:16810465
- GIPR (gastric inhibitory polypeptide receptor): ISO PMID:10611300; ISO PMID:17505054
- CYP2C9 (cytochrome P450 family 2 subfamily C member 9): IAGP PMID:17597710
- ADIPOR1 (adiponectin receptor 1): ISO PMID:16326833
- NFE2L2 (NFE2 like bZIP transcription factor 2): EXP from CTD PMID:20086057
- HRH3 (histamine receptor H3): ISO PMID:11684344
- GPR55 (G protein-coupled receptor 55): EXP from CTD PMID:30148676
- SOD1 (superoxide dismutase 1): treatment, IMP PMID:17272778
- IL1RN (interleukin 1 receptor antagonist): IEP PMID:12679866
- AGER (advanced glycosylation end-product specific receptor): EXP from CTD PMID:24036142
- PARP1 (poly(ADP-ribose) polymerase 1): susceptibility, ISO PMID:10077636
- IL6 (interleukin 6): EXP from CTD PMID:29035695; IAGP PMID:18752089; IEP PMID:18608123
- IL1B (interleukin 1 beta): ISO PMID:17047293
- PRNP (prion protein (Kanno blood group)): ISO PMID:17146448

Further genes annotated to more specific terms (47):
ADIPOR2, AGT, AGTR1, AHR, APOC3, CCL5, CD36, CNR1, COQ2, CUBN, CYP1B1, DUSP1, ECH1, FRK, GLRX5, GPX4, HLA-DQA1, IGF1R, IKBKB, JAK2, LAMTOR5, METRNL, MIR125A, MIR34A, MT-ATP6,
MT-TL1, NEIL1, NONO, NR1H4, NR5A2, PAX6, PIK3R1, PLAC8, PLEKHS1, PRDX3, PRKAA1, PRKAA2, RAPGEF3, RARRES2, SIRT1, SLC12A2, SLC27A1, SQSTM1, TLR4, TMEM70, WFS1, XBP1
